Gene set: HLX
Species: Homo sapiens
Database: Enrichr library BioPlex 2017
Set type: proteins that physically interact with the named protein or belong to its complex
Resource: http://bioplex.hms.harvard.edu/

Genes (13):
ARK2N, CEP120, CSNK2A1, CSNK2A2, KBTBD7, SCAF4, SEPHS1, TLE1, TLE2, TLE3, TLE4, TLE5, ZYG11B
